Organism: Homo sapiens
Source: miEAA, NPInter mature

microRNAs (2):
- hsa-miR-340-5p
- hsa-miR-410-3p

microRNA set: RP4-610C12.3
